Disease: myopathy, lactic acidosis, and sideroblastic anemia
Species: Homo sapiens
Database: Alliance of Genome Resources disease annotations
Description: A mitochondrial myopathy that is characterized by progressive exercise intolerance manifesting in childhood, onset of sideroblastic anaemia around adolescence, lactic acidaemia, and mitochondrial myopathy.
Identifier: DOID:0080099
Synonyms: HEREDITARY SIDEROBLASTIC ANEMIA WITH MYOPATHY AND LACTIC ACIDOSIS; Mitochondrial myopathy and sideroblastic anemia; MLASA
Parent terms: is a mitochondrial myopathy; is a sideroblastic anemia
Child terms with annotated genes: myopathy, lactic acidosis, and sideroblastic anemia 1 (1); myopathy, lactic acidosis, and sideroblastic anemia 2 (1)
Evidence codes: IEA electronic annotation

Associated genes (1):
- PUS1 (pseudouridine synthase 1): implicated via orthology, IEA based on Pus1 (Mmu)

Further genes annotated to more specific terms (1):
- YARS2 (tyrosyl-tRNA synthetase 2)
